secretion by cell
Danio rerio, Gene Ontology annotations

The controlled release of a substance by a cell.

Identifier: GO:0032940
Synonyms: cellular secretion
Parent terms: is a secretion; is a export from cell
Child terms with annotated genes: exocytosis (81); protein secretion (16); signal release (41); catecholamine secretion (2); extracellular matrix constituent secretion (1)
Aspect: biological process
Evidence codes: IEA electronic annotation

Genes annotated directly (1):
- stxbp1a (syntaxin binding protein 1a): involved in, IEA

Further genes annotated to more specific terms (104):
cadps2, cadpsa, cadpsb, cdk16, clnk, cplx1, dchs1b, exoc1, exoc3l1, exoc3l2a, exoc3l2b, exoc3l4, exoc4, exoc6, exoc7, hnf1ba, hnf1bb, lin7a, lin7b, mia3, mon1a, nagpa, otofa, park7, pdzd11,
porcn, ptprn2, ptprna, ptprnb, rab11a, rab11fip1b, rab11fip2, rab11fip5a, rab11fip5b, rab13, rab25a, rab3b, rab3c, rab3da, rab3db, rab40b, rab44, rasef2, rims1a, rims1b, rims2a, rims2b, rims3, rims4, scamp5a,
scamp5b, sdf4, sec24d, si:ch211-266g18.6, si:dkey-196h17.9, si:dkey-45k15.1, slc44a4, snap23.1, snap23.2, snap25a, snap25b, snap29, snap47, snapin, stx17, stx1a, stxbp5a, stxbp5l, sv2a, svbp, sycn.1, syn1, syn2a, syn2b, syn3,
syngr1b, syngr2b, syt11a, syt11b, syt13, syt1a, syt2a, syt2b, syt5b, syt7a, syt7b, sytl1, sytl2a, sytl2b, sytl3, sytl5, tango2, tmem167a, tmem79a, tmem79b, tnfaip2a, tnfaip2b, trappc11, vamp7, vip,
vipb, washc1, washc3, wls
